Compound: PD183053
Species: Homo sapiens
Database: Probes & Drugs

Targets (11):
- HDAC11 (histone deacetylase 11): biochemical pActivity 6.28
- HDAC5 (histone deacetylase 5): biochemical pActivity 6.28
- HDAC7 (histone deacetylase 7): biochemical pActivity 6.28
- HDAC1 (histone deacetylase 1): biochemical pActivity 6.28
- HDAC2 (histone deacetylase 2): biochemical pActivity 6.28
- HDAC4 (histone deacetylase 4): biochemical pActivity 6.28
- HDAC9 (histone deacetylase 9): biochemical pActivity 6.28
- HDAC8 (histone deacetylase 8): biochemical pActivity 6.28
- HDAC6 (histone deacetylase 6): biochemical pActivity 6.28
- HDAC10 (histone deacetylase 10): biochemical pActivity 6.28
- HDAC3 (histone deacetylase 3): biochemical pActivity 6.28
